Organism: Canis lupus familiaris
Source: Gene Ontology annotations
Aspect: molecular function
Evidence codes: IEA electronic annotation

Genes annotated directly (1):
- UROS: enables, IEA

GO term: uroporphyrinogen-III synthase activity
Catalysis of the reaction: hydroxymethylbilane = H2O + uroporphyrinogen III.
Identifier: GO:0004852
Parent terms: is a hydro-lyase activity
